Organism: Homo sapiens
Source: Gene Ontology annotations
Aspect: biological process
Evidence codes: IBA biological aspect of ancestor; IDA direct assay; IEA electronic annotation; ISS sequence or structural similarity

Genes annotated directly (5):
- CD1C (CD1c molecule): involved in, IDA PMID:21167756
- EIF2AK4 (eukaryotic translation initiation factor 2 alpha kinase 4): involved in, ISS
- F2RL1 (F2R like trypsin receptor 1): involved in, ISS; IEA
- LCP1 (lymphocyte cytosolic protein 1): involved in, IDA PMID:17294403
- MDK (midkine): involved in, ISS; IEA

Genes annotated directly: involved in, IBA (16):
- IFNA21 (interferon alpha 21)
- CD74 (CD74 molecule)
- IFNW1 (interferon omega 1)
- IFNA16 (interferon alpha 16)
- IFNA8 (interferon alpha 8)
- IFNA10 (interferon alpha 10)
- IFNA7 (interferon alpha 7)
- IFNK (interferon kappa)
- IFNE (interferon epsilon)
- IFNA5 (interferon alpha 5)
- IFNA6 (interferon alpha 6)
- IFNA2 (interferon alpha 2)
- IFNB1 (interferon beta 1)
- IFNA17 (interferon alpha 17)
- IFNA14 (interferon alpha 14)
- IFNA4 (interferon alpha 4)

Further genes annotated to more specific terms (59):
BATF, CRACR2A, ENTPD7, EOMES, GATA3, HMGB1, ICAM1, IL10, IL18, IL18R1, IL18RAP, IL6, IL6R, IL6ST, IRF4, ITGAL, JAK1, KMT2A, LEF1, LILRB1, LY9, MEN1, MTOR, MYB, NFKBIZ,
PLXNA1, PSMA1, PSMA2, PSMA3, PSMA4, PSMA5, PSMA6, PSMA7, PSMB1, PSMB10, PSMB2, PSMB3, PSMB4, PSMB8, PSMB9, RORA, RORC, SEMA4A, SEMA6D, SLAMF6, SLC11A1, SNAP23, SOCS3, SPN, STAT3,
STAT4, STX11, STXBP2, TBX21, TMEM98, TNFSF18, TREM2, TYROBP, VAMP8

GO term: T cell activation involved in immune response
The change in morphology and behavior of a mature or immature T cell resulting from exposure to a mitogen, cytokine, chemokine, cellular ligand, or an antigen for which it is specific, leading to the initiation or perpetuation of an immune response.
Identifier: GO:0002286
Parent terms: is a lymphocyte activation involved in immune response; is a T cell activation
Child terms with annotated genes: alpha-beta T cell activation involved in immune response (46); T cell activation via T cell receptor contact with antigen bound to MHC molecule on antigen presenting cell (6); T cell differentiation involved in immune response (46); T cell proliferation involved in immune response (3); cytotoxic T cell degranulation (4)
